Organism: Homo sapiens
Source: ChEA3 tissue library, all tissues
Content: genes co-expressed with the factor in samples of this tissue

Co-expressed genes (300):
TOM1L2, TLE5, MINK1, DNAJB2, CIC, ATN1, PIP5K1C, CAMTA2, SKI, THRA, NFIC, NFIX, LTBP3, TIMP2, TEF, CTIF, RAB5B, ZER1, PKD1, PPP1R12C, CBX7, BCL2L2, MPRIP, MTSS2, LRP1,
CDC42BPB, PACS1, ZC3H7B, TAOK2, ARHGEF17, ABR, TRIM8, NACC2, MAPK8IP3, PLEKHM2, SBF1, NFE2L1, LYNX1, MAP4, ADD1, SHANK1, ABCA2, BCL9L, TNS1, ZCCHC24, PRKACA, RAB11FIP5, WDTC1, NCOR2, DAB2IP,
TNS2, CHD3, SORBS3, IQSEC1, ST6GALNAC6, DKK3, EPAS1, LRP10, CD81, CSRP1, TMEM184B, LAMB2, PPP1R9B, IDS, ZBTB47, MEGF8, TPCN1, DLG4, SUN2, RALGDS, NDST1, GNB1, GAS7, SPTAN1, MAP1A,
SPOCK2, ITPKB, BTBD2, MXD4, SGSM2, NDRG2, SH3PXD2A, HCN2, HNRNPUL2, TPPP, LENG8, ATXN7L3, SH3GLB2, KIAA0513, SPRYD3, APP, SIN3B, CAPNS1, WBP2, NUCB1, PRR12, CNTNAP1, DGKZ, SYNPO, TFE3,
GABBR1, COL16A1, KIF1C, RP5-1187M17.10, SCAF1, MEF2D, NUMA1, GDI1, DNAJC5, ITPK1, ACAP3, ARHGEF25, MYO1C, PNPLA6, FAM168A, ASPNAT, EPB41L1, PPP3R1, ZBTB7A, CLIP2, DYNLL2, CALCOCO1, SNPH, USF2, KCNJ9,
NR1D1, EHD2, TNK2, SLC25A23, CENPB, PTPN23, MAP7D1, GABARAPL1, ARHGAP35, RXRA, PTGDS, MAPRE3, MTURN, FBRS, CLSTN3, NCS1, CAMKK2, PDGFRB, ZMIZ2, NISCH, NCDN, UPF1, TBC1D9B, MYH9, AGPAT3,
FAIM2, VAMP2, RIPOR1, PPP2R5B, SYN1, CNOT12, CEP170B, PLEKHB1, LGI3, ATP2B4, DNM1, ZSWIM8, MLLT1, PLXNB2, CPLX1, CADM3, SIRPA, PHYHIP, PI4KA, MLLT6, SCN4B, KCNC3, CALM3, TGOLN2, CRTC1,
GIT1, RP11-958N24.1, ADGRA2, MADD, RAPGEF3, SNRNP70, MAPK8IP1, MXRA8, TLN1, PAQR6, GPC1, KLC2, ARF3, PHLDB1, SLC12A4, GNAO1, TNFSF12, TMEM127, HNRNPUL2-BSCL2, PACSIN1, CCNL1, MAP3K10, RETREG2, ZNF358, BRSK1,
ANXA11, PKD1P1, FAM168B, AC255361.1, CPLX2, ZNF865, PRNP, TNRC18, CLIP3, ANAPC2, SPOCK1, SLC12A5, LMTK3, NXPH3, TMEM259, AGAP3, TSPAN9, AGAP2, VXN, ANKRD52, MT-ND3, IQSEC2, TOLLIP, GRIN1, SLC17A7,
SPTBN4, FBXL16, AKT1, EFEMP2, SPTBN1, GAS6, KLF9, PRRC2B, MRC2, RRAS, MICAL2, RERE, HIVEP2, SRRM2, SDF4, GNAI2, PHF2, THY1, GABRD, SNX33, NPTN, TLE2, SLC8A2, SNCB, GRINA,
STX1B, DAAM2, KNDC1, CA11, NBL1, ADORA1, RAP1GAP, KCTD2, TSC22D4, GAS2L1, MYL9, INF2, TPRG1L, TNXB, MGRN1, KLF13, CERCAM, SNAP25, PNMA8B, ATP1A3, ERF, ATP2A2, FARP1, SEPTIN5, ARHGEF2,
MECP2, AK5, PCDHGC3, TUBB4A, KANK2, HGSNAT, SH3BP5L, CLPTM1, TNPO2, INPPL1, ADCY4, DGCR2, PRKAR1B, PPP2R2C, LIMS2, DCTN1, CBLN3, PACS2, LTBP4, SYT7, ANXA6, COL6A1, PDXK, TSPYL2, ECE1

Transcription factor: ZBTB4 (zinc finger and BTB domain containing 4)
